Organism: Mus musculus
Source: DIANA-TarBase v9

Targets supported by HITS-CLIP (4):
- Atg7 (autophagy related 7)
- Rad21 (RAD21 cohesin complex component)
- Trio (triple functional domain (PTPRF interacting))
- Zbtb7b (zinc finger and BTB domain containing 7B)

microRNA: mmu-miR-7043-5p
